GO term: G protein-coupled receptor binding
Species: Xenopus laevis
Database: Gene Ontology annotations
Description: Binding to a G protein-coupled receptor.
Identifier: GO:0001664
Synonyms: G protein coupled receptor binding; G-protein coupled receptor binding
Parent terms: is a signaling receptor binding
Child terms with annotated genes: frizzled binding (7); thyrotropin-releasing hormone receptor binding (1); opioid receptor binding (2); adenosine receptor binding (1); G protein-coupled glutamate receptor binding (5); chemokine receptor binding (16); dopamine receptor binding (2); neuropeptide receptor binding (6)
Aspect: molecular function
Evidence codes: IEA electronic annotation; ISS sequence or structural similarity

Genes annotated directly (1):
- gnai1.S (guanine nucleotide binding protein (G protein), alpha inhibiting activity polypeptide 1 S homeolog): enables, ISS

Genes annotated directly: enables, IEA (10):
arhgef1.S gna11.L gna11.S gna13.L gna13.S gna14.L gna14.S gnaq.L gnaq.S npb.L

Further genes annotated to more specific terms (40):
- cxcl8b.2.L (C-X-C motif chemokine ligand 8b gene 2 L homeolog)
- ucn3.L (urocortin 3 L homeolog)
- qrfp.S (pyroglutamylated RFamide peptide S homeolog)
- cxcl2.S (C-X-C motif chemokine ligand 2 S homeolog)
- psmc5.S (proteasome 26S subunit, ATPase 5 S homeolog)
- cxcl8a.2.L (C-X-C motif chemokine ligand 8a gene 2 L homeolog)
- npffr2.S (neuropeptide FF receptor 2 S homeolog)
- apln.S (apelin S homeolog)
- sdc4.L (syndecan 4 L homeolog)
- ccl20.L (C-C motif chemokine ligand 20 L homeolog)
- vps35.L (VPS35 retromer complex component L homeolog)
- homer2.L (homer scaffold protein 2 L homeolog)
- ada2.L (adenosine deaminase 2 L homeolog)
- cxcl8a.2.S (C-X-C motif chemokine ligand 8a gene 2 S homeolog)
- cxcl10.S (C-X-C motif chemokine ligand 10 S homeolog)
- cxcl12.L (C-X-C motif chemokine ligand 12 L homeolog)
- cxcl8b.S (C-X-C motif chemokine ligand 8b gene 1 S homeolog)
- sdc4.S (syndecan 4 S homeolog)
- homer2.S (homer scaffold protein 2 S homeolog)
- cxcl8a.L (C-X-C motif chemokine ligand 8a gene 1 L homeolog)
- ccl5.L (chemokine (C-C motif) ligand 5 L homeolog)
- wnt8a.L (Wnt family member 8A L homeolog)
- cxcl13.L (C-X-C motif chemokine ligand 13 L homeolog)
- ndp.S (norrin cystine knot growth factor NDP S homeolog)
- cxcl10.L (C-X-C motif chemokine ligand 10 L homeolog)
- ndp.L (norrin cystine knot growth factor NDP L homeolog)
- ucn3.S (urocortin 3 S homeolog)
- wnt11b.L (wingless-type MMTV integration site family, member 11B L homeolog)
- homer1.L (homer scaffold protein 1 L homeolog)
- cxcl14.L (chemokine (C-X-C motif) ligand 14 L homeolog)
- homer3.L (homer scaffold protein 3 L homeolog)
- cxcl12.S (C-X-C motif chemokine ligand 12 S homeolog)
- nmu.L (neuromedin U L homeolog)
- nmu.S (neuromedin U S homeolog)
- vps35.S (VPS35 retromer complex component S homeolog)
- cxcl8a.S (C-X-C motif chemokine ligand 8a gene 1 S homeolog)
- homer1.S (homer scaffold protein 1 S homeolog)
- npffr2.L (neuropeptide FF receptor 2 L homeolog)
- ccl4.L (C-C motif chemokine ligand 4 L homeolog)
- ryk.S (receptor like tyrosine kinase S homeolog)
